microRNA set: GPI-anchor transamidase activity (GO:0003923)
Species: Homo sapiens
Database: miEAA, GO Annotations indirect mature

microRNAs (3):
hsa-miR-1-3p, hsa-miR-16-5p, hsa-miR-7-5p
